Lymphocytic hypophysitis
Homo sapiens, Enrichr library Rare Diseases AutoRIF Gene Lists

Set type: genes associated with a disease
Resource: https://amp.pharm.mssm.edu/geneshot/

Genes (75):
CD68, PURA, TRH, CD1A, GHRH, TBX19, TSHB, HLA-A, AVPR2, TRHR, KIT, CD4, SST, RTRAF, SCG2, OSCAR, BAD, PDCD1, ADO, PRL, CYP19A1, DR1, ECD, BCR, GFAP,
IGHD, SCG5, LHX3, BRAF, CRH, NOTO, HESX1, PMEL, POU1F1, HBA1, ITCH, GAL, LHX4, HLA-DRB4, PROP1, POMC, HLA-DRB1, CD28, IGSF1, PIP, CD34, AIRE, CTLA4, AVP, TLE5,
PAH, ENO1, IGF1, TNC, IL17C, CD274, GGH, HP, MLANA, SOX3, SHBG, NES, TNF, CRP, NODAL, CPE, PCNA, GAN, CD19, SRI, FAU, LIPH, LIF, TPO, AIP
